Organism: Homo sapiens
Source: Enrichr library HuBMAP ASCTplusB augmented 2022
Set type: marker genes of a cell type
Resource: https://hubmapconsortium.github.io/ccf-asct-reporter/

Genes (104):
- F10 (coagulation factor X)
- LMOD1 (leiomodin 1)
- GAS7 (growth arrest specific 7)
- THY1 (Thy-1 cell surface antigen)
- DENND2A (DENN domain containing 2A)
- TEK (TEK receptor tyrosine kinase)
- MMP2 (matrix metallopeptidase 2)
- COL16A1 (collagen type XVI alpha 1 chain)
- LRP1 (LDL receptor related protein 1)
- FOXF1 (forkhead box F1)
- LGR6 (leucine rich repeat containing G protein-coupled receptor 6)
- MASP1 (MBL associated serine protease 1)
- ACTG2 (actin gamma 2, smooth muscle)
- COL14A1 (collagen type XIV alpha 1 chain)
- COL15A1 (collagen type XV alpha 1 chain)
- PDZRN3 (PDZ domain containing ring finger 3)
- COL6A3 (collagen type VI alpha 3 chain)
- VWF (von Willebrand factor)
- TCEAL7 (transcription elongation factor A like 7)
- SGIP1 (SH3GL interacting endocytic adaptor 1)
- ERG (ETS transcription factor ERG)
- LRRC17 (leucine rich repeat containing 17)
- TBX5 (T-box transcription factor 5)
- MRGPRF (MAS related GPR family member F)
- PDGFRA (platelet derived growth factor receptor alpha)
- CRISPLD2 (cysteine rich secretory protein LCCL domain containing 2)
- GSTM5 (glutathione S-transferase mu 5)
- C7 (complement C7)
- CSDC2 (cold shock domain containing C2)
- KIAA1755 (KIAA1755)
- ADAMTS2 (ADAM metallopeptidase with thrombospondin type 1 motif 2)
- CIITA (class II major histocompatibility complex transactivator)
- PODN (podocan)
- MYH11 (myosin heavy chain 11)
- LUM (lumican)
- COL1A2 (collagen type I alpha 2 chain)
- WFDC1 (WAP four-disulfide core domain 1)
- ACTA2 (actin alpha 2, smooth muscle)
- PLA2G5 (phospholipase A2 group V)
- ELN (elastin)
- HSPB6 (heat shock protein family B (small) member 6)
- NOTCH4 (notch receptor 4)
- COX7A1 (cytochrome c oxidase subunit 7A1)
- CSPG4 (chondroitin sulfate proteoglycan 4)
- CXCL12 (C-X-C motif chemokine ligand 12)
- THBS2 (thrombospondin 2)
- PCOLCE (procollagen C-endopeptidase enhancer)
- ITGA8 (integrin subunit alpha 8)
- GALNT15 (polypeptide N-acetylgalactosaminyltransferase 15)
- PRPH2 (peripherin 2)
- MYL9 (myosin light chain 9)
- EMILIN1 (elastin microfibril interfacer 1)
- PRKG1 (protein kinase cGMP-dependent 1)
- GLT8D2 (glycosyltransferase 8 domain containing 2)
- TMEM119 (transmembrane protein 119)
- FGF7 (fibroblast growth factor 7)
- IGFBP5 (insulin like growth factor binding protein 5)
- ACE (angiotensin I converting enzyme)
- VSTM4 (V-set and transmembrane domain containing 4)
- PRELP (proline and arginine rich end leucine rich repeat protein)
- C1QTNF2 (C1q and TNF related 2)
- MFAP4 (microfibril associated protein 4)
- HSPB2 (heat shock protein family B (small) member 2)
- ADGRL4 (adhesion G protein-coupled receptor L4)
- TAGLN (transgelin)
- C1QTNF7 (C1q and TNF related 7)
- CD248 (CD248 molecule)
- FAM162B (family with sequence similarity 162 member B)
- IGF1 (insulin like growth factor 1)
- SPARCL1 (SPARC like 1)
- ADAMTS5 (ADAM metallopeptidase with thrombospondin type 1 motif 5)
- RHOJ (ras homolog family member J)
- LDB2 (LIM domain binding 2)
- BGN (biglycan)
- PAMR1 (peptidase domain containing associated with muscle regeneration 1)
- MXRA8 (matrix remodeling associated 8)
- NEXN (nexilin F-actin binding protein)
- HSPB7 (heat shock protein family B (small) member 7)
- EFEMP2 (EGF-like fibulin extracellular matrix protein 2)
- ADAM33 (ADAM metallopeptidase domain 33)
- FAM180A (family with sequence similarity 180 member A)
- ADH1B (alcohol dehydrogenase 1B (class I), beta polypeptide)
- CALHM5 (calcium homeostasis modulator family member 5)
- ADAMTSL1 (ADAMTS like 1)
- DDR2 (discoidin domain receptor tyrosine kinase 2)
- JAM2 (junctional adhesion molecule 2)
- FAP (fibroblast activation protein alpha)
- PDGFRB (platelet derived growth factor receptor beta)
- DCN (decorin)
- PLAC9 (placenta associated 9)
- ANGPTL2 (angiopoietin like 2)
- GAS6 (growth arrest specific 6)
- LAMA4 (laminin subunit alpha 4)
- SPARC (secreted protein acidic and cysteine rich)
- FIBIN (fin bud initiation factor homolog)
- CNN1 (calponin 1)
- C1QTNF5 (C1q and TNF related 5)
- ADAMTSL2 (ADAMTS like 2)
- RASL12 (RAS like family 12)
- AEBP1 (AE binding protein 1)
- PCDH18 (protocadherin 18)
- NTM (neurotrimin)
- MYLK (myosin light chain kinase)
- IRAG1 (inositol 1,4,5-triphosphate receptor associated 1)

Set: Tracheobronchial Smooth Muscle cell - Respiratory System
